interleukin-18 binding
Homo sapiens, Gene Ontology annotations

Binding to interleukin-18.

Identifier: GO:0042007
Synonyms: IL-18 binding
Parent terms: is a cytokine binding
Aspect: molecular function
Evidence codes: IBA biological aspect of ancestor; IDA direct assay; IEA electronic annotation

Genes annotated directly (2):
- IL18BP (interleukin 18 binding protein): enables, IDA PMID:10023777; IEA; IBA
- IL18R1 (interleukin 18 receptor 1): enables, IDA PMID:14528293; IDA PMID:25261253; IDA PMID:25500532

Complexes and other annotated entities (1):
- Interleukin-18 decoy complex: enables, IDA PMID:35398099
